Organism: Homo sapiens
Source: DIANA-TarBase v9

Targets supported by HITS-CLIP (30):
- SRCAP (Snf2 related CREBBP activator protein)
- TOX (thymocyte selection associated high mobility group box)
- BRINP2 (BMP/retinoic acid inducible neural specific 2)
- RBM26 (RNA binding motif protein 26)
- TSKU (tsukushi, small leucine rich proteoglycan)
- UBR3 (ubiquitin protein ligase E3 component n-recognin 3)
- NRBP1 (nuclear receptor binding protein 1)
- SF3B3 (splicing factor 3b subunit 3)
- CNTFR (ciliary neurotrophic factor receptor)
- PTPRE (protein tyrosine phosphatase receptor type E)
- PTPRD (protein tyrosine phosphatase receptor type D)
- ZFHX4 (zinc finger homeobox 4)
- SPRED1 (sprouty related EVH1 domain containing 1)
- ENC1 (ectodermal-neural cortex 1)
- ZDHHC15 (zDHHC palmitoyltransferase 15)
- ACYP1 (acylphosphatase 1)
- ATXN7 (ataxin 7)
- MYADM (myeloid associated differentiation marker)
- MT-CO1 (mitochondrially encoded cytochrome c oxidase I)
- NAP1L1 (nucleosome assembly protein 1 like 1)
- HNRNPAB (heterogeneous nuclear ribonucleoprotein A/B)
- TLE3 (TLE family member 3, transcriptional corepressor)
- WDR47 (WD repeat domain 47)
- JPH4 (junctophilin 4)
- KALRN (kalirin RhoGEF kinase)
- MRPL16 (mitochondrial ribosomal protein L16)
- HIVEP1 (HIVEP zinc finger 1)
- ENSG00000282034
- ZNF562 (zinc finger protein 562)
- SH3PXD2A (SH3 and PX domains 2A)

microRNA: hsa-miR-1972
